Set: left/right pattern formation
Species: Homo sapiens
Database: Harmonizome dataset GO Biological Process Annotations 2025
Description: The pattern specification process that results in the subdivision of the left/right axis in space to define an area or volume in which specific patterns of cell differentiation will take place or in which cells interpret a specific environment. (Gene Ontology, GO_0060972)
Link: http://amigo.geneontology.org/amigo/term/GO:0060972
Set type: biological process
Association: gene-biological process associations from curated gene annotations
Measurement: association by literature curation

Genes (37):
CFAP53, FOXJ1, DNAAF19, CITED2, PIERCE1, NOTCH1, GALNT11, DNAAF4, ODAD3, DAND5, MMP21, PRKD2, ARL6, STIL, KIF3B, BBS7, PITX2, CFC1, DNAH5, MEGF8, CRIPTO3, DNAAF1, ZIC3, NPHP3, TBX1,
IFT122, PIERCE2, CFC1B, DNAI2, MKKS, SETDB2, LEFTY1, DLL1, DNAH11, ODAD2, DNAI1, PKD1L1
